GO term: peptide modification
Species: Xenopus laevis
Database: Gene Ontology annotations
Description: The covalent alteration of one or more amino acid residues within a peptide, resulting in a change in the properties of that peptide.
Identifier: GO:0031179
Parent terms: is a peptide metabolic process
Child terms with annotated genes: peptide amidation (2)
Aspect: biological process
Evidence codes: IEA electronic annotation

Genes annotated directly: acts upstream of or within, IEA (4):
lancl2.S, lancl3.S, lancl2.L, lancl1.L

Further genes annotated to more specific terms (2):
pam.S, pam.L
